Organism: Drosophila melanogaster
Source: Alliance of Genome Resources curated wild-type expression

Genes expressed here (4):
- ap (apterous): (larval stage, immunohistochemistry) PMID:9806924
- FMRFa: (larval stage, in situ reporter); (larval stage, in situ reporter) PMID:8439413; 2 more
- Phm (Peptidylglycine-alpha-hydroxylating monooxygenase): (larval stage, immunohistochemistry) PMID:9006979
- Trhn (Tryptophan hydroxylase neuronal): (adult stage, in situ reporter) PMID:20520823

Structure: FMRFamide SE2 neuron
Bilaterally paired (Kolhekar et al., 1997) FMRFamide expressing interneuron of the subesophageal neuromere (Schneider et al., 1993). They are located more anteriorly than the FMRFamide SE3 cells (Schneider et al., 1993).
Identifier: FBbt:00001981
Synonyms: FMRF SE2 neuron
Parent terms: is a subesophageal zone neuron; is a interneuron
